negative regulation of mitochondrial membrane potential
Sus scrofa, Gene Ontology annotations

Any process that stops, prevents, or reduces the frequency, rate or extent of establishment or extent of a mitochondrial membrane potential, the electric potential existing across any mitochondrial membrane arising from charges in the membrane itself and from the charges present in the media on either side of the membrane.

Identifier: GO:0010917
Synonyms: reduction of mitochondrial membrane potential
Parent terms: is a negative regulation of membrane potential; is a regulation of mitochondrial membrane potential
Aspect: biological process
Evidence codes: IEA electronic annotation

Genes annotated directly: involved in, IEA (4):
BAX, PIP5KL1, PRELID1, RNF122
